BOLA2 (Homo sapiens): relations recorded in curated interaction databases

BOLA2 interacts with AAR2 (BioGRID) [PMID 28515276]; ADAMTSL4 (BioGRID) [PMID 32296183]; ANKRD55 (BioGRID) [PMID 32296183]; ARHGAP24 (BioGRID) [PMID 32203420]; ARHGAP31 (BioGRID) [PMID 32203420]; ARHGAP35 (BioGRID) [PMID 32203420]; ARHGAP44 (BioGRID) [PMID 32203420]; ARHGAP9 (BioGRID) [PMID 32203420]; ARHGEF39 (BioGRID) [PMID 32203420]; ARRB2 (IntAct/BioGRID) [PMID 17620599]; BCL2L14 (BioGRID) [PMID 30833792]; BIRC2 (BioGRID) [PMID 32296183]; BIRC3 (BioGRID) [PMID 30948266]; BIRC7 (BioGRID) [PMID 32296183]; C10orf55 (BioGRID) [PMID 32296183]; C1orf94 (BioGRID) [PMID 32296183]; CAMK1 (IntAct) [PMID 32707033]; CAPZB (BioGRID) [PMID 35271311]; CCDC138 (BioGRID) [PMID 32296183]; CDK1 (IntAct/BioGRID) [PMID 29128334]; CDK7 (BioGRID) [PMID 36042349]; CFTR (IntAct) [PMID 36012204]; CGGBP1 (BioGRID) [PMID 32296183]; CIAPIN1 (IntAct) [PMID 27519415]; COP1 (BioGRID) [PMID 37689310].
BOLA2 interacts with COQ2 (IntAct/BioGRID) [PMID 29128334]; COX15 (IntAct/BioGRID) [PMID 29128334]; CRBN (BioGRID) [PMID 26990986]; CTBP1 (IntAct) [PMID 31041561]; CUL2 (BioGRID) [PMID 21145461]; CUL3 (BioGRID) [PMID 21145461, 35563538]; DDRGK1 (BioGRID) [PMID 32807901]; DLD (IntAct/BioGRID) [PMID 29128334]; DLST (IntAct/BioGRID) [PMID 29128334]; DNAJC5 (BioGRID) [PMID 33957083]; DNAJC5B (BioGRID) [PMID 33957083]; EFTUD2 (BioGRID) [PMID 28515276]; EIF4A3 (BioGRID) [PMID 23084401]; EP300 (BioGRID) [PMID 30110629]; FGFR1 (IntAct/BioGRID) [PMID 31980649]; FZR1 (BioGRID) [PMID 33306668]; GLRX3 (IntAct/BioGRID) [PMID 27519415, 32296183, 33961781]; H3C1 (BioGRID) [PMID 26527279]; H3C10 (BioGRID) [PMID 26527279]; H3C11 (BioGRID) [PMID 26527279]; H3C12 (BioGRID) [PMID 26527279]; H3C2 (BioGRID) [PMID 26527279]; H3C3 (BioGRID) [PMID 26527279]; H3C4 (BioGRID) [PMID 26527279]; H3C6 (BioGRID) [PMID 26527279].
BOLA2 interacts with H3C7 (BioGRID) [PMID 26527279]; H3C8 (BioGRID) [PMID 26527279]; HDX (BioGRID) [PMID 32296183]; HEXIM1 (BioGRID) [PMID 29845934]; HMGB1 (BioGRID) [PMID 32203420]; ID3 (BioGRID) [PMID 32296183]; IHO1 (BioGRID) [PMID 32296183]; IL16 (BioGRID) [PMID 32296183]; INS (BioGRID) [PMID 32457219]; IQCB1 (IntAct/BioGRID) [PMID 21565611]; ITGA4 (BioGRID) [PMID 22623428]; KIF23 (BioGRID) [PMID 31586073]; KLF11 (IntAct/BioGRID) [PMID 31980649]; KLRG2 (BioGRID) [PMID 33961781]; LARP7 (BioGRID) [PMID 29845934]; LRRK2 (IntAct) [PMID 31046837]; MAGOH (BioGRID) [PMID 23084401]; MAP2K1 (BioGRID) [PMID 35831314]; MAPK6 (IntAct) [PMID 26972000]; MAPT (IntAct) [PMID 35063084]; MBD3L1 (BioGRID) [PMID 32296183]; MCM2 (BioGRID) [PMID 25963833]; MEOX2 (BioGRID) [PMID 32296183]; MEPCE (BioGRID) [PMID 29845934]; MOB3C (BioGRID) [PMID 37536630].
BOLA2 interacts with MOBP (BioGRID) [PMID 32296183]; MTA2 (IntAct/BioGRID) [PMID 31980649]; MYC (BioGRID) [PMID 35013218]; MYCN (BioGRID) [PMID 35013218]; NAA40 (BioGRID) [PMID 33916271]; NARF (BioGRID) [PMID 33961781]; NDC80 (IntAct/BioGRID) [PMID 24981860]; NDOR1 (IntAct) [PMID 27519415]; NPM1 (BioGRID) [PMID 23402259]; NTAQ1 (BioGRID) [PMID 32296183]; NUF2 (BioGRID) [PMID 24981860]; OCRL (IntAct/BioGRID) [PMID 32203420]; PAGE4 (BioGRID) [PMID 32698014]; PAN2 (BioGRID) [PMID 23398456]; PARK7 (IntAct/BioGRID) [PMID 29128334]; PCBP1 (BioGRID) [PMID 27684187]; PEBP1 (IntAct/BioGRID) [PMID 31980649]; PGK1 (BioGRID) [PMID 22939629]; PIH1D1 (BioGRID) [PMID 28515276]; PLEKHA4 (BioGRID) [PMID 31091453]; PRKN (BioGRID) [PMID 35256949, 35987950]; PRPF8 (BioGRID) [PMID 28515276]; PTPRR (IntAct/BioGRID) [PMID 31980649]; RAB4B (BioGRID) [PMID 32296183]; RARA (BioGRID) [PMID 23402259].
BOLA2 interacts with RBM39 (BioGRID) [PMID 28302793]; RGS17 (BioGRID) [PMID 32296183]; RIN3 (BioGRID) [PMID 32552912]; RNF113A (BioGRID) [PMID 35819319]; RPN2 (BioGRID) [PMID 36168628]; SLITRK5 (BioGRID) [PMID 32296183]; SMARCB1 (IntAct) [PMID 30108113]; SNCA (BioGRID) [PMID 33961781]; SOAT1 (IntAct/BioGRID) [PMID 29128334]; SPC24 (BioGRID) [PMID 24981860]; SPC25 (BioGRID) [PMID 24981860]; STAU1 (BioGRID) [PMID 30948266]; TGOLN2 (BioGRID) [PMID 35696571]; TK1 (BioGRID) [PMID 32296183]; TNS2 (BioGRID) [PMID 28675297]; TRIM14 (BioGRID) [PMID 29053956]; TRIM67 (BioGRID) [PMID 36215168]; TSPYL4 (IntAct/BioGRID) [PMID 24981860]; TXNRD3 (BioGRID) [PMID 32296183]; UBE2M (BioGRID) [PMID 28581483]; UFL1 (BioGRID) [PMID 32807901]; VCAM1 (IntAct/BioGRID) [PMID 19738201, 22623428]; VDAC1 (IntAct/BioGRID) [PMID 29128334]; VIRMA (BioGRID) [PMID 29507755]; WWP2 (BioGRID) [PMID 31048545].
BOLA2 interacts with XIAP (BioGRID) [PMID 32296183]; YWHAH (IntAct/BioGRID) [PMID 36931259]; ZC3H18 (BioGRID) [PMID 29298432]; ZFP90 (BioGRID) [PMID 32296183]; ZNF177 (BioGRID) [PMID 32296183]; ZNF511 (BioGRID) [PMID 32296183]; ZNF581 (BioGRID) [PMID 32296183]; ZNF620 (BioGRID) [PMID 32296183]; ZNF688 (BioGRID) [PMID 32296183]; ZNF76 (BioGRID) [PMID 32296183]; ZNF774 (BioGRID) [PMID 32296183]; ZNF785 (BioGRID) [PMID 32296183]; ZRANB1 (BioGRID) [PMID 35944360].
BOLA2 is affected by di-mu-sulfido-diiron(2+) (IntAct) [PMID 14681455, 22309771, 27519415, 32910989]; glutathione (IntAct) [PMID 14681455, 22309771, 27519415, 32910989].
BOLA2 is in a complex with GLRX3 (IntAct/CORUM) [PMID 14681455, 22309771, 27519415, 32910989].